laryngeal disease
Drosophila melanogaster, Alliance of Genome Resources disease annotations

Pathological processes involving any part of the LARYNX which coordinates many functions such as voice production, breathing, swallowing, and coughing.

Identifier: DOID:786
Synonyms: laryngeal diseases; larynx disease; larynx diseases
Parent terms: is a Otorhinolaryngologic Diseases; is a upper respiratory tract disease
Child terms with annotated genes: Vocal Cord Paralysis (2); Laryngeal Neoplasms (21); Voice Disorders (2)
Evidence codes: IEA electronic annotation

Associated genes (2):
- Egfr (Epidermal growth factor receptor): marker via orthology, IEA based on EGFR (Hsa)
- Ercc1 (Ercc1): implicated via orthology, IEA based on ERCC1 (Hsa)

Further genes annotated to more specific terms (24):
betaTub56D, Cat, CatB, CG7497, ChT, Cortactin, Dif, dl, Ent1, Gdap1, Gpxl, hyd, hyx, Lpt, Mkk4, Mlh1, mus201, ry, sl, slp1, spel1, Traf6, WDR79, XRCC1
